MP:0005033 abnormal trophoblast giant cell morphology
Mus musculus, Enrichr library MGI Mammalian Phenotype 2017

Set type: genes associated with a phenotype

Genes (35):
Fzr1, Zpr1, Krt8, Pparg, Tfap2c, Erf, Frs2, Lonp1, Senp2, Snx13, Prl4a1, Trrap, Cdkn1c, Ets2, Itgb3, Rptor, Ddx3x, Smchd1, Enpp2, Pbrm1, Pnpla6, Hand1, Med1, Mtor, Recql4,
Elf5, Pmm2, Ssb, Aurkb, Egln1, Spint1, Cul3, Prl8a2, Arnt, Csnk2b
